GO term: triose-phosphate transmembrane transporter activity
Species: Arabidopsis thaliana
Database: Gene Ontology annotations
Description: Enables the transfer of a triose phosphate from one side of a membrane to the other.
Identifier: GO:0071917
Parent terms: is a organophosphate ester transmembrane transporter activity; is a carbohydrate derivative transmembrane transporter activity
Child terms with annotated genes: triose-phosphate:phosphate antiporter activity (2)
Aspect: molecular function
Evidence codes: IBA biological aspect of ancestor; IDA direct assay; IMP mutant phenotype

Genes annotated directly (5):
- AT4G03950 (Nucleotide/sugar transporter family protein): enables, IBA
- GPT2 (glucose-6-phosphate/phosphate translocator 2): enables, IDA PMID:15722468; IBA
- GPT1 (glucose 6-phosphate/phosphate translocator 1): enables, IDA PMID:15722468; IBA
- APE2 (Glucose-6-phosphate/phosphate translocator-like protein): enables, IDA PMID:12472685; IMP PMID:12472685
- AT5G17630 (Nucleotide/sugar transporter family protein): enables, IDA PMID:11842155; IBA

Further genes annotated to more specific terms (2):
PPT2 CUE1
